ETV3 (ETS variant transcription factor 3)
Homo sapiens, ChEA3 tissue library, upper GI

Content: genes co-expressed with the factor in samples of this tissue

Co-expressed genes (300):
S100A1, SPATA31H1, PSD4, CASP3, ZC3HAV1, DNAJC5, TFCP2L1, DENND11, MICOS10-NBL1, TPSB2, NUP50, RPS23P7, SRP68, CASTOR2, NUAK2, ARPC4-TTLL3, MTA2, TMEM181, RP11-345J4.3, RESF1, ENTPD7, ARAP1, H2AC7, VSIG8, ATP5F1AP2,
CCDC85C, MYC, WFDC11, ZFP62, CTC-429P9.4, ZNF221, STK16, KREMEN1, SOWAHB, PLXNA1, TOM1L2, SLC25A15, WDR46, SYPL2, DPH3P1, NCR3LG1, C14orf93, GATA2, RHBDF1, CD40, KLF13, TPSAB1, BRME1, F5, DAB2IP,
CEACAM3, TMEM250, C22orf23, UBAP1, ADRB2, CTD-2370N5.3, AKAP5, MAPK13, EHF, IFNLR1, EWSR1, ITCH, ABC13-47488600E17.1, LAG3, TMPRSS6, EXOC7, PPP1R14BP3, TRIM25, TWNK, RP11-557J10.3, ZBTB7B, VDR, SYCE1, SLC7A1, SACK1F,
RP11-198M15.1, C6orf132, SACK1B, AC027612.4, CUX1, RP11-457M11.6, RP11-259G18.1, PBX2P1, IGHV3OR16-13, NUDT19P5, RP11-341D18.5, CH17-60O17.7, GTF2IP3, ZNF209P, BLTP2, LONRF2P2, CTB-187L3.1, UST, LSS, ZGPAT, H2AC17, NACC1, TPSD1, FRG1FP, TMEM52,
RAB11FIP4, HSPD1P1, CHUK, RXRA, KPNA1, AC005795.1, KRTAP5-4, R3HCC1L, RP11-259P15.1, TAGLN2P1, MCTP1, HNRNPMP1, FOXK1, SMIM11, ALPK3, UBBP4, RP4-612B15.2, RP13-383K5.4, YWHAZP6, CIAPIN1, SLC25A1P5, EEF1A1P36, CENPA, ANXA11, RLIMP1,
GMIP, INSIG1, RP5-875O13.7, P2RY2, RP1-47A17.1, INSL3, PORCN, MGAT5, RP11-152F13.13, GRAMD4, H4C5, SBF1, SETP5, SLC25A39P1, RPL10AP1, PDXK, IGKV1-9, ELL, KIFBP, RASSF10, CMTM4, IRF2BP1, THBD, AL135787.1, CNTN6,
NUP205, RPA4, PTPN13, FOSL2, H6PD, LTBR, COL11A1, TATDN2P2, DDX23, NOD2, SPPL2B, SLC2A3P1, IGHV3-23, IL6STP1, TMEM217, LLGL1, ZNF812P, GFI1, PKP1, IGHD, RPS6KA4, FOCAD, H4C16, AP1G1, CNOT1,
ADAM8, ZNF460, JADE2, NLRC5, TRAPPC14, TGFA, MYL12BP2, RDH12, ABHD17C, CTNND1, TRANK1, NDUFB4P1, NACAP7, RPL9P31, UCK2, NXT1P1, GCM2, FAT2, DPP9, CIBAR1P1, RPL3, GRB7, MNMIP1, CTD-3066C23.1, RP11-417L14.1,
EIF4A1, HARBI1, HS3ST3A1, EIF4G2, SHKBP1, MEPCE, DDO, TBC1D22A, GOLGA6L1, ITPR2, RAB22A, ATP2A2, CELSR2, UNC5B, ATG16L1, H2AC11, PHB2, STAG3L1, JMJD4, ACACA, EIF4A2, ELF4, GDF7, C2orf42, GDI2,
MAVS, GATD3, CDV3, IKZF1, RMND5A, ACVR2B, NDST1, CTSD, AMER1, ARID5A, CARMIL1, BEND3, HAVCR1, MICALL1, RP11-10G12.2, KCNK17, SERPINB5, SSTR1, CAST, FAM3C2P, ACAP3, GOLGA6L17P, ESRP1, NFKB1, IFFO2,
ANAPC10P1, PRDM1, GAL3ST3, TNFRSF17, SMURF2, MTOR, CDC42SE1, PLS1, ZC3H4, RP11-51L5.7, USP54, RP3-384D21.2, GART, KLHL11, CRYBG1, SLC39A7, SLC14A2, LTB4R, ARHGEF37, GDF9, MED9, MYRIP, PPP3R1, MAPKAPK2, BICD2,
GNL3, ZBTB7C, HIPK2, AC009487.6, SLC35A3, PPP1R13L, PEBP4, RP11-299J3.6, TFAP2C, BMAL2, DSC3, SYNCRIP, G3BP1, TBC1D16, PPP1R7, RP11-177C12.1, DDX60L, ZBTB33, RP11-1042B17.2, RPS24P8, TP53INP2, TTLL12, MAP3K9, MCL1, ZFYVE26
